Gene set: iron metabolism disease
Species: Homo sapiens
Database: Harmonizome dataset DISEASES Text-mining Gene-Disease Association Evidence Scores
Set type: disease
Association: gene-disease associations from automated text-mining of biomedical literature
Measurement: association by text-mining

Genes (88):
CP, HFE, FTL, FTH1, TF, HEPH, HAMP, TFR2, HJV, SLC40A1, PANK2, SLC11A2, FA2H, TFRC, SFXN1, PIGA, SLC25A28, SLC33A1, HCG4P11, HLA-F, CASR, WDR45, PLA2G6, BCS1L, SLC25A37,
ATP13A2, DCAF17, FAM3C, C19orf12, ATP7A, CYBRD1, UBR5, STAC, HLA-A, CHRNB1, MCOLN1, BMP6, CDON, CHRND, IREB2, COASY, COIL, B2M, KLHL17, LTF, PANK1, GOT1, CHRNE, CFAP74, HP,
HPR, GOT2, LHB, KRT86, MAD2L2, ATP7B, PLA2G1B, RARS1, FXN, CHRNA1, SEC23B, USF2, ABCD1, HMOX1, ALAS2, FBXL20, HBB, ACO2, ALPG, ALPP, ALPL, TWNK, A1BG, PIGY, SPTB,
RICTOR, ADO, SFTPB, EDN3, CLDN5, ELANE, SPTA1, CD79A, HBA1, INS, UROD, HBA2, IGF1
